Organism: Rattus norvegicus
Source: miEAA, miRWalk Organs mature

microRNAs (4):
rno-miR-133b-3p, rno-miR-9a-5p, rno-miR-335, rno-miR-31a-5p

microRNA set: Stem Cells
